GO term: glutamate-tRNA ligase activity
Species: Candida dubliniensis CD36
Database: Gene Ontology annotations
Description: Catalysis of the reaction: ATP + L-glutamate + tRNA(Glu) = AMP + diphosphate + L-glutamyl-tRNA(Glu).
Identifier: GO:0004818
Synonyms: glutamyl-tRNA synthetase activity
Parent terms: is a aminoacyl-tRNA ligase activity
Aspect: molecular function
Evidence codes: IEA electronic annotation

Genes annotated directly (1):
- CD36_28230 (glutamate--tRNA ligase): enables, IEA
